Endothelial Progenitor cell:Umbilical Cord Blood
Homo sapiens, Enrichr library CellMarker Augmented 2021

Set type: marker genes of a cell type
Resource: http://biocc.hrbmu.edu.cn/CellMarker/

Genes (99):
ABI3 AIF1 AOAH ARHGAP25 ARHGDIB BIN2 C1orf162 C3AR1 CD163 CD300A CD300LF CD53 CD84 CD93 CLEC10A CLEC12A CSF1R CSF2RB CSF3R CTSS CYBB CYTH4 DOK2 DPEP2 EVI2B
FCER1G FCGR2A FCGR2B FCGR3A FGD2 FGL2 FGR FLI1 GAB3 GIMAP1 GIMAP2 GIMAP4 GIMAP5 GIMAP6 GIMAP7 GIMAP8 GMFG HAVCR2 HCK HCLS1 HK3 ICAM2 IGSF6 IL10RA IL16
ITGAL ITGAM ITGAX ITGB2 JAML LAIR1 LAPTM5 LCP2 LILRA1 LILRB2 LILRB4 LRRC25 LST1 LY86 LYZ MNDA MPEG1 MS4A4A MS4A6A MS4A7 MYO1F NCF4 NCKAP1L P2RY13 PARVG
PECAM1 PIK3CG PLEK PTPRC RASAL3 RCSD1 RGS18 RNASE6 SAMSN1 SASH3 SCARF1 SELP SIGLEC7 SIGLEC9 SLA SNX20 SPI1 STAB1 TFEC TIPE2 TLR8 TNFRSF1B TYROBP WDFY4
